# periventricular stratum of isBL

Organism: Mus musculus
Source: Enrichr library Allen Brain Atlas
Set type: genes expressed above or below the brain average in a brain structure
Resource: http://www.brain-map.org/

Up-regulated or higher (301):
Ptov1 Lhx4 Hs6st2 Chaf1b Trim66 Gch1 Fbxo3 Rragb Mafk Odad1 Clcnkb Agr3 S100a10 Lpin1 Vwa3a Slc22a3 Snrpd2 Snrpd3 Paqr6 Ttc12 Rcan3 ZNF773 Stx3 C10ORF90 Sc5d
Lrrc36 Kcnk7 Bace1 Lmx1b Fgd5 Lims2 Pmvk Rimklb Ier3ip1 Cfap100 Pelo Abcb10 Hdac6 Pcdhac2 Gpr101 Phb1 Tph2 Nol7 Cthrc1 C20ORF96 Ralyl Mvk Lctl Gigyf1 Tubgcp3
Fam149a Dgkq Cdh22 Arhgap5 As3mt Ucn Susd2 Tmco1 Tekt1 Cds2 Sfxn1 Ubxn7 Ccl28 C19ORF44 Acaca Slc10a4 Dand5 Trmt112 Scrib Rps17 Mybph Chat Hdac3 Cdyl2 Ccndbp1
Cdh15 Gp1bb Ddc Got1l1 Dgka Tmem176b Cdhr4 Ncam1 Nbr1 Foxa1 Saxo4 Pgap1 Dll1 Grb10 Or8i2 Tra2b Zbtb2 Ccdc180 Cd46 Cbln4 Adh4 Nlrc4 Hk1 Tm4sf20 Dnajc12
Aida Nsfl1c Lrrc46 Vit Calcr Ankrd24 Rrm2b Usp39 Rpl8 Marchf8 Rbm6 Spcs2 Mtg1 Pax5 Pgm1 Grem2 Spag16 Cubn Icmt Gpr171 Snx32 Mospd2 Rps6 Spg7 Tsr2
Tmem212 Cntnap3 Gyg1 Fam8a1 Cgref1 Pcdhac1 Ece2 Aldh4a1 Stard13 Lhx1 Il1r1 Slco3a1 Asb4 Rab34 Pgf Cxcl2 Clcn5 Disp1 En1 Psme1 Hcrtr1 Rps10 Ift81 Maea Tspan6
Ston2 Ftmt Erap1 Tns1 Cyp2s1 Ccdc78 Ift46 Col1a2 Krtdap Rhbdd1 Tmx1 Maob Yars2 Slc18a3 C14ORF166 Usp9x Esr2 Rpl37a Glra2 Uck1 Antkmt Pcdhb6 Trappc4 Idua Odad2
Timm17b Itgad Mrpl35 Mak Gsto2 Csta1 Crat Dpysl5 Pgrmc2 Insig1 Capsl Lamp3 Pafah1b3 Drc11 Amigo2 Carmil3 Spag6 Tmem67 CTSV Rit2 Xrcc3 Prmt2 Slc10a2 Agpat4 Dnai3
Pcsk6 Rab9b Prkcq Cdhr2 Wwp2 Prkra Ttll9 Aurka Vwa5b1 Htr1a Mastl Ampd2 Sod1 Cryba2 Hsf5 Cct4 Gata3 Cntn1 Fam184a Gpr63 Rnh1 Rgs2 Or52d1 Lrrc43 Dynlt4
Lax1 Kif3a Dtna Fam193a Pank4 Casp8 Ttll8 C2ORF72 Arhgap12 Irx4 Atg2b Ibsp Nat8b-ps Nxph4 Psmg1 Asl Dlec1 Sec24a Raph1 Tulp3 Krt4 Trp53 Ubap2 Htr1b Enkur
Psmb1 Cxcr4 Bbx Rps28 Ca9 Wnt16 Id4 Slc18a2 Abat Haus4 Shmt2 Castor2 Hspe1 Stk17b Zw10 Zdbf2 Slc6a4 Slc19a3 Cd83 Spata18 Akr1b10 Sh2d7 Foxj1 Vat1 Ak7
Slc17a8 Gip Ppp1r16a Or2b11 Snx6 Acly Rpl12 C1ORF189 Crip3 Map3k8 Rnf170 Scg2 Cul4b Gpc5 C9ORF117 Ptpn11 Tbc1d9b Gatad1 Mapk15 Psma6 Akr1b1 Maoa Psme2 Atad3a Cdh23
Man2b2

Down-regulated or lower (300):
Sp6, Il17rd, Fam98a, Mcee, Tssk4, Ripk1, Dbf4, Mthfs, Lyg1, Guca1a, Orc5, Heyl, Zbtb8a, DAZ2, C2, Bambi, Cdc20, Spata1, Tnfsf4, Mybpc2, Oxgr1, Krt28, Cldn18, Foxf1, Zwilch,
Socs6, Hhipl1, Antxrl, Fbp1, Fbxl18, Hoxd13, C1ORF74, Eif4ebp2, Dctpp1, Itprid1, C1ORF146, Dolk, Abca12, Dnajc5g, Acp2, Rrp36, Nanp, Sult2b1, C2ORF73, Cysltr2, Fam151b, ZNF705A, C14ORF79, C11ORF24, Cox7a1,
Fgl2, Gpr152, LOC100129520, Igfbp1, Guca2b, Adamts15, Herc6, Nmi, Pou1f1, Gnrhr, Pop1, Matn2, Sec14l3, Csf3, Jrk, Ttc22, Asb17, Tssk2, Pf4, Tsga13, Slc4a11, Elovl3, Rfc4, Fscn3, Arhgap10,
Tbx19, C1ORF53, Anpep, Slc17a3, Rnf5, Htr6, Tmem202, Tmem220, Pros1, Foxo1, Cdh19, Dek, Trim54, Apof, Syt8, Depdc1b, Scamp2, Ifrd2, Gphb5, C8ORF33, Pkhd1, Sytl4, Krt36, Serpina10, Zfp46,
CYP4A22, Glipr2, Npbwr1, Ebp, Rcc1, Arhgap30, Hyal3, Fiz1, Icam2, Pfn3, Twf1, Blvrb, Smyd1, Lrguk, Wee2, Slc4a1ap, Sftpa1, Tlr6, Usp1, Aadac, Tex101, Lyrm2, Igf2bp2, Rcn3, Pou4f2,
Mrpl14, Reep6, Sds, Mgst1, Il17b, Ldb2, Ube2w, C15ORF48, Slc16a8, Tssk3, F10, Rgr, St6gal1, Ncaph, Haus7, Mtx1, Il1rap, C7ORF31, Scgb1a1, Cd96, Napepld, CYP3A5, Ankrd2, Sost, Orc1,
C9ORF173, Cd302, Zdhhc12, Ecm2, Matn4, Spata19, Ppp1r3g, OR11A1, Polr3f, Reep4, Prkab1, Hoxb9, Zbtb8b, Sult1b1, Il18, Gdnf, Pdzk1, Eri1, Nipal1, Yipf4, Alpi, CST9L, Ptges3l, Gcat, Gtsf1l,
Fyb2, Mpg, Insrr, Cep290, Hdac9, Tex13b, Clca2, Spata21, Il1a, Ripor3, Bet1l, Sptlc3, Cd5, Lcn8, Trdmt1, Esrp2, Rnaseh2b, Fbxo6, C1qtnf7, ZNF627, Hycc1, Nkd1, Spz1, Il31ra, Hsd3b1,
Oc90, Prkd3, Ifi204, Hnf4a, P2ry12, Faf1, Met, Satl1, Baiap2l1, Spata22, Itk, Mgam, Ankrd22, Gpx6, Slc25a45, Fndc7, F2, Or4k1, Klf10, C9ORF152, Papolb, Mocs3, Ankar, Mrgprx2, Evx2,
Cfd, Tmem120a, Arid3a, Tdrd3, Itgae, Kera, Zfp14, Barhl1, Pip, Inpp5d, Pola1, Atf7ip2, Ugt2a3, Calml4, C5ORF28, Slc16a3, Tox3, Dnaaf19, Aoc3, Gkn1, Ctsw, Myh3, Lum, Ncstn, Cwf19l1,
Abhd16b, CXORF57, Ccdc148, Pxk, Asb10, Art1, Gsn, Cyb5rl, Isx, Mrgprx3-ps, Clhc1, F13b, Blm, Prss23, Tal2, Parp9, Cstf2t, Yipf7, Trdn, HLA-A, Lect2, Pheta2, Matn1, Ccrl2, Adi1,
Syt5, Or4d5, Crispld1, Jmjd8, Tcl1, Noazfp, Rcc1l, Hrh4, Gpt, Ftsj1, Mbl2, Siglecl1, Phkg1, Yod1, Nudt13, TPD52L3, Zcchc24, Ccdc86, A1cf, Slc39a8, Arhgap22, Emcn, Il5ra, Axin2, Or13g1
